Organism: Rattus norvegicus
Source: DrugCentral

Targets (5):
- Chrm4 (cholinergic receptor, muscarinic 4): pKi 8.51; gpcr
- Chrm1 (cholinergic receptor, muscarinic 1): pKi 8.85; gpcr
- Chrm2 (cholinergic receptor, muscarinic 2): pKi 8.16; gpcr
- Chrm5 (cholinergic receptor, muscarinic 5): pKi 8.66; gpcr
- Chrm3 (cholinergic receptor, muscarinic 3): pKi 8.15; gpcr

Compound: tolterodine
